tRNA C5-cytosine methylation
Canis lupus familiaris, Gene Ontology annotations

The process whereby a cytosine in a tRNA is methylated at position 5 of the cytosine.

Identifier: GO:0002946
Parent terms: is a tRNA methylation
Child terms with annotated genes: tRNA wobble base cytosine methylation (2)
Aspect: biological process
Evidence codes: IEA electronic annotation

Genes annotated directly (1):
- NSUN6 (NOP2/Sun RNA methyltransferase 6): involved in, IEA

Further genes annotated to more specific terms (2):
NSUN2, NSUN3
